# kinetochore adaptor activity

Organism: Arabidopsis thaliana
Source: Gene Ontology annotations
Aspect: molecular function
Evidence codes: IBA biological aspect of ancestor

The binding activity of a protein that brings the kinetochore and another molecule into contact, permitting those molecules to function in a coordinated way.

Genes annotated directly (2):
- ATZW10 (centromere/kinetochore protein, putative (ZW10)): enables, IBA
- MAD1 (mitotic checkpoint family protein): enables, IBA

Identifier: GO:0140483
Parent terms: is a protein-macromolecule adaptor activity
